Transcription factor: ZNF44 (zinc finger protein 44)
Species: Homo sapiens
Database: ChEA3 tissue library, upper GI
Content: genes co-expressed with the factor in samples of this tissue

Co-expressed genes (300):
USP9YP4 GCM1 TCL1A CLEC2D TRIM60P18 ACSM4 BRI3BPP1 PUS10 ZNF736 ALOX12P2 ZGRF1 ZNF451 GDF5-AS1 SERPINI1 TRAV39 CICP11 CSMD1 NRBF2P4 RBM17P3 NF1P9 PRDM13 KRTAP5-7 C2orf15 CYP51A1P3 EEF1DP4
CLVS1 NRBF2P3 CXCR5 SPDYE22P KRT90P RP11-1084J3.1 RP11-266L9.1 SPMIP3 GS1-124K5.2 CDH12P4 TMC2 TNRC6A PAICSP4 C11orf21 RP11-32P22.1 NTAN1P3 CDH12P1 CDH12P3 RP11-974F13 ANKRD36BP2 WDTC1 RP11-974F13.1 HMBS KCNJ10 SLC6A2
TRMT112P6 RHAG POU3F1 YPEL4 HADHAP1 GAPDHP76 ENTPD2 RP11-341D18.2 TGFBR3 EPB42 BPIFC CR1L RP11-453D16.2 RPL31P61 ZNF566 TRPC6 RPS6KA5 ZNF534 PPIAP31 SLC25A27 KCNB1 LRRC37B ZNF556 RORB AMY1A
THUMPD2 GNGT2 DPY19L1P1 MYO16 RPL12P23 AC002543.2 KLF1 GYPA LILRA5 C4orf36 SEC62 FABP7 FAM217A LRGUK APOC1P1 ZNF273 RHEX DMRT2 RP11-195F19.5 GJA9 INSL6 HPS1 RUNDC3A FAM181B ALAS2
HBBP1 RPL32P3 SLC2A5 SECISBP2 ARL4A TMPRSS9 RPL12P16 MPV17L LYRM9 RPL12P6 ZNF285 ZNF544 TSPAN32 GYG2P1 TMCC2 C6orf136 CCNDBP1 CCDC144BP YPEL1 ZNF485 METTL16 PHOSPHO1 SDK2 ZNF471 ARG1
SLC25A39 LPIN2 SUZ12P1 ZNF814 SMPD4P1 ZBTB38 WHAMMP3 HBQ1 GABPB2 CDKL5 CLEC4A DMXL2 CNTNAP1 B3GALT1 KCNV1 ADAMTSL3 RP11-242C24.2 SEPTIN14P19 AMY1B STX18 BPHL RP11-570G20.1 NBPF2P TENT5C MYADML
AP000721.4 MCF2L2 GLRX5 OSBP2 NOP56P1 MAP2K4P1 TRIM58 SLC25A37 PLIN5 TFPI CD177 TMEM220 NAV3 CHSY1 AC004824.1 AC004824.2 ELMO1 NBPF25P WDR59 FAM153B METTL21EP FBXO44 CHID1 RAB2B RPS7P14
ARL13B SLC13A4 RP11-428L21.2 ADGRF5P1 AHSP ZNF611 MYOZ2 RP11-313J2.1 DONSON PLA2G2C ATG4A RPS20P22 RP11-437B10.1 VN1R74P MAPDA SPRY3 BNIP3P37 SANBR LRRC57 WDR70 PDE7B METTL1 MPP1 ABO RP11-252A24.2
AC004453.8 MASP1 ARL14EP ACP1 PMPCB ACSM2A SELENBP1 ACAN RP11-74M13.4 GYPB FRG1GP RP11-512F24.1 FBXO36 SLC35A5 CTCFL NXF3 ZNF8 EXOC3L2 SLCO5A1 IQCF3 TEC RARRES1 TSPAN5 CEP152 ANKRD26P1
MEF2C RPL27AP5 SCN2B CDKL1 ZKSCAN7 HAUS5 ZNF490 SLC30A8 FRK HRH4 GDNF NEIL2 SHC2 ZBTB8A TBL1XR1 RPL34P1 GOLGA8Q AKR1B15 NUGGC RP11-568K15.1 CTD-2265D6.2 FBLN1 SCGB2B2 RP11-730A19.5 USP32P1
GPR88 GLB1L3 SNRPCP9 DPP10 SEC14L3 ZBTB46 ABRAXAS1 RAP2C MYO18A LYL1 ELP2 RP11-894J14.5 SIDT1 POLK GTF2B SLC11A1 ACOT11 ATP5MC2P1 DCUN1D1 KB-1980E6.2 ACKR2 CFAP69 RP4-675G8.3 RP11-162A12.3 CCNB3P1
RCL1 TENM1 TCAF2 MYO15A SCN7A IGSF10 LZTS1 NXNL2 LIMD1 FBXO15 ABCB5 GGNBP1 NUFIP1P1 DUT MRPS17P1 TUBB1 CHN2 CDKN2D FXR1 HSPB2-C11orf52 ASB11 NWD1 MDM4 GDE1 ALPK1
